Organism: Mus musculus
Source: Mouse Genome Informatics, Mammalian Phenotype annotations of single-gene genotypes

Genes whose perturbation gives this phenotype (3):
- Hoxa2 (homeobox A2): Hoxa2<tm1Ipc>/Hoxa2<tm1Ipc> PMID:10230789; Hoxa2<tm1(tetO)Mllo>/Hoxa2<tm1(tetO)Mllo> PMID:12412013
- Ldb1 (LIM domain binding 1): Ldb1<tm1Lmgd>/Ldb1<tm1Lmgd> PMID:12490556
- Lmx1a (LIM homeobox transcription factor 1 alpha): Lmx1a<dr-J>/Lmx1a<dr-J> PMID:10842066

Further genes annotated to more specific terms (3):
Egr2, Hoxa1, Zic2

Phenotype: abnormal rhombomere 3 morphology
any structural anomaly of the third transiently divided segment of the developing rhombencephalon; rhombomeres are lineage restricted, express different genes from one another, and adopt different developmental fates; rhombomeres are numbered in caudal to rostral order
Identifier: MP:0012792
Parent terms: is a abnormal rhombomere morphology
Child terms with annotated genes: decreased rhombomere 3 size (3); increased rhombomere 3 size (1); absent rhombomere 3 (1)
